Organism: Gallus gallus
Source: Gene Ontology annotations
Aspect: cellular component
Evidence codes: IBA biological aspect of ancestor; IEA electronic annotation; ISS sequence or structural similarity

Genes annotated directly (4):
- MRPL15: part of, IBA; IEA; ISS
- MRPL37: part of, IEA; ISS
- MRPL50: part of, ISS; IBA; IEA
- MRPL51: part of, IBA; IEA; ISS

Genes annotated directly: part of, IBA; IEA (20):
MRPL22, MRPL46, MRPL10, MRPL44, MRPL12, MRPL42, MRPL49, MRPS30, MRPL32, MRPL21, MRPL16, MRPL2, MRPL3, MRPL47, A0A8V1A7B7, MRPL17, MRPL19, LOC121107538, MRPL27, MRPL28

Genes annotated directly: part of, IBA (5):
MRPL30, MRPL43, MRPL23, MRPL53, MRPL1

Genes annotated directly: part of, IEA; IBA (4):
A0A8V0XMD7, MRPL40, MRPL41, MRPL55

Genes annotated directly: part of, IEA (5):
MRPL20, MRPL58, MRPL36, MRPL39, MRPS18A

GO term: mitochondrial large ribosomal subunit
The larger of the two subunits of a mitochondrial ribosome. Two sites on the ribosomal large subunit are involved in translation: the aminoacyl site (A site) and peptidyl site (P site).
Identifier: GO:0005762
Parent terms: is a organellar large ribosomal subunit; is a mitochondrial protein-containing complex; part of mitochondrial ribosome
